Organism: Rattus norvegicus
Source: Rat Genome Database disease ontology annotations
Evidence codes: ISO sequence orthology; ISS sequence or structural similarity

Genes annotated directly (2):
- Mybpc3 (myosin binding protein C3): ISO from ClinVar PMID:11499719
- Des (desmin): ISO from CTD; ISO from OMIM; ISO from ClinVar PMID:10430757; 1 more

Disease: dilated cardiomyopathy 1I
A dilated cardiomyopathy that has material basis in mutation in the DES gene on chromosome 2q35.
Identifier: DOID:0110431
Synonyms: CMD1I
Parent terms: is a monogenic disease; is a dilated cardiomyopathy
